# hsa-miR-183-5p

Organism: Homo sapiens
Source: ENCORI (starBase), predicted sites supported by Argonaute CLIP-seq

Targets (1613):
AARS1, ABAT, ABCA1, ABCA5, ABCC5, ABHD4, ABI2, ABL1, AC007192.1, AC009690.1, AC010422.3, AC010422.8, AC012213.5, AC021087.5, AC025283.2, AC068547.1, AC068946.2, AC087721.2, AC104452.1, AC116366.1, AC132217.2, AC244197.3, ACADVL, ACBD5, ACO1,
ACO2, ACTB, ACTN4, ACVR1B, ACVR1C, ACVR2B, ADAM19, ADH5, ADRB1, AFAP1, AFF3, AFF4, AGAP3, AGO1, AGO2, AGPAT3, AGPAT5, AHCTF1, AIF1L, AJAP1, AK4, AKAP12, AKIRIN1, AL135905.2, AL353671.1,
ALKBH5, ALMS1, ALPI, ALPP, ALS2, AMD1, AMDHD2, AMER1, AMIGO2, AMMECR1, AMMECR1L, AMOT, AMOTL1, AMOTL2, ANAPC11, ANKH, ANKMY2, ANKRD11, ANKRD46, ANKRD50, ANKRD52, ANKS6, ANO6, AP002990.1, AP1AR,
AP1S2, AP3M1, APAF1, APBB2, API5, APLN, APOLD1, APPBP2, APPL1, AQR, ARF1, ARF3, ARFGAP2, ARFGEF2, ARHGAP11A, ARHGAP18, ARHGAP21, ARHGEF18, ARID3B, ARID4A, ARID4B, ARIH2, ARK2N, ARL5A, ARL5B,
ARL6IP6, ARL8B, ARMCX5-GPRASP2, ARPP19, ARRB1, ARSB, ASAP1, ASAP2, ASF1B, ASH1L, ASPA, ASPH, ASXL1, ATF2, ATF6, ATG12, ATG2B, ATG5, ATG9A, ATL2, ATP13A3, ATP1A2, ATP2B2, ATP2B4, ATP2C1,
ATP5IF1, ATP5MC3, ATP6V0E1, ATP6V0E2, ATP6V1B2, ATRN, ATRNL1, AURKA, AUTS2, AVL9, AZIN1, B3GNT2, B4GALT6, BACH2, BAG3, BAZ1B, BAZ2A, BCL2, BCL2L11, BCL2L2, BCL9, BEX3, BEX4, BIRC6, BLOC1S2,
BLOC1S5, BLOC1S5-TXNDC5, BMAL2, BMI1, BMPR1A, BMPR2, BNC2, BNIP3L, BPNT2, BRD4, BRK1, BRMS1L, BRPF3, BRWD3, BTBD3, BTG1, BTG2, BTRC, BZW1, C11orf58, C19orf12, C5orf15, C5orf24, C6orf120, C6orf89,
CA12, CAB39, CACNA1E, CACNA2D1, CACNB4, CACUL1, CADM4, CALCOCO2, CALD1, CALM1, CALU, CAMK2D, CAND1, CANT1, CAPZA2, CASP2, CBL, CBX3, CBX6, CCBE1, CCDC117, CCDC50, CCDC6, CCL22, CCN2,
CCNB1, CCNC, CCND1, CCND2, CCNE2, CCNF, CCNJ, CCNT1, CCP110, CD109, CD151, CD164, CD4, CD59, CD80, CD93, CD99L2, CDC25A, CDC25B, CDC27, CDC37, CDC42BPG, CDC42SE1, CDC42SE2, CDCP1,
CDH5, CDK17, CDK2, CDK2AP1, CDK4, CDK5R1, CDK6, CDS2, CEBPG, CECR2, CELF1, CELF6, CENPB, CENPF, CENPK, CEP126, CEP170B, CEP97, CEPT1, CERS6, CETN2, CFL2, CHCHD7, CHERP, CHIC1,
CHMP1B, CHMP2B, CHMP3, CHMP7, CHRM2, CHST3, CHSY1, CHTF8, CILP, CITED2, CKAP2, CLCN3, CLDND1, CLIC4, CLINT1, CLIP1, CLIP4, CLK1, CLOCK, CLSTN1, CMAS, CMPK1, CMTM4, CMTM6, CNDP2,
CNNM3, CNOT2, CNOT6, CNOT6L, CNOT8, CNTNAP2, COL12A1, COL18A1, COL2A1, COL4A1, COL5A1, COMMD9, COPS7A, COPS7B, COPS8, COTL1, COX7C, CPEB2, CPM, CPNE3, CRAMP1, CREB3L2, CREBRF, CREBZF, CREM,
CRIM1, CRK, CRKL, CRYBG1, CRYZ, CSNK2A1, CTDSP1, CTDSP2, CTDSPL, CTDSPL2, CTNNA1, CTTN, CUL2, CUL4A, CUX1, CYC1, CYCS, CYFIP2, DAZAP2, DBI, DCAF6, DCBLD2, DCLRE1B, DCN, DCP1A,
DCTN1, DCTN4, DCTN5, DCUN1D3, DCUN1D4, DDAH1, DDHD1, DDI2, DDIAS, DDIT4, DDX3X, DDX6, DEK, DENND6A, DERPC, DESI1, DGCR2, DGKE, DHCR24, DHX30, DHX33, DHX37, DIP2B, DLG3, DMXL1,
DNAJA1, DNAJB4, DNAJC1, DNAJC24, DNAJC9, DNM1L, DOCK4, DOCK8, DORIP1, DPAGT1, DPP3, DPP8, DPY19L3, DPYSL2, DPYSL3, DSTYK, DTX3L, DUSP10, DUSP5, DVL2, E2F3, E2F4, EAF1, ECPAS, ECT2,
EDC4, EDEM1, EEF1A1, EEF1E1, EEF1G, EEF2, EEIG2, EFNB1, EFNB2, EFTUD2, EGFR, EGR1, EHD4, EHMT1, EI24, EIF1, EIF2AK1, EIF2S2, EIF3A, EIF3B, EIF4A2, ELAPOR2, ELF1, ELK4, EMC7,
EML4, EMP1, EMP2, ENAH, ENC1, EP400, EPAS1, EPB41L4A, EPC2, EPDR1, EPHA2, EPHA4, EPN2, ERAP1, ERC1, ERMP1, ESYT2, EVI5, EXOC2, EXOC5, EXOC7, EXOC8, EYA1, EZH2, EZR,
FADS1, FADS2, FAF2, FAM120A, FAM177A1, FAM180A, FAM217B, FAM234B, FAM8A1, FAT1, FAT3, FBH1, FBN2, FBXO11, FBXO28, FBXO31, FBXO38, FBXO46, FBXW8, FCHO2, FEM1A, FGD6, FGF1, FGF12, FHIP2A,
FICD, FILIP1, FKBP1A, FKBP1C, FKBP4, FMNL2, FN1, FNBP1L, FNDC3A, FNDC3B, FOSL2, FOXA1, FOXF2, FOXJ3, FOXN2, FOXN3, FOXO1, FOXO3, FOXP1, FRAT2, FRMD3, FRMD6, FRS2, FRY, FSTL1,
FUT8, FYN, FYTTD1, G3BP1, G3BP2, GAB2, GABRB2, GALK1, GALNT2, GALNT7, GAN, GAPDH, GARNL3, GAS1, GASK1B, GATAD2B, GCC1, GCOM1, GET3, GGA2, GID4, GIGYF1, GINS3, GLCCI1, GLOD4,
GLUL, GMEB1, GMFB, GNA13, GNAQ, GNAS, GNB1, GNB4, GNG12, GNG5, GNL3L, GNPDA2, GOLPH3, GOLT1B, GPAM, GPAT4, GPATCH11, GPC4, GPCPD1, GPM6B, GPR107, GPR180, GPRASP3, GPT2, GREB1,
GREM1, GRIA1, GRIA2, GRIN2A, GRK3, GRN, GSDME, GSE1, GSN, GTF2H3, GTF3C4, GTPBP2, GTSE1, GUCD1, GUCY1A1, GXYLT1, H1-0, H3-3B, H6PD, HACD3, HACE1, HADHB, HAND1, HAPSTR1, HBEGF,
HCN2, HDDC2, HEATR1, HGS, HGSNAT, HIF1AN, HIP1, HIPK3, HK1, HMG20A, HMG20B, HMGA2, HMGCS1, HNRNPA0, HNRNPD, HNRNPL, HNRNPR, HOMER1, HOXA13, HOXA5, HPS4, HPSE, HS3ST1, HSPA13, HSPA9,
HSPH1, HTRA1, IBA57, IBTK, ICAM1, ICMT, IDH2, IDH3A, IDS, IFT56, IGF1R, IGF2, IGF2BP1, IGSF3, IL6R, IL6ST, ILF2, ILF3, ILRUN, INHBB, INO80E, INPPL1, INSIG1, INSIG2, INTS10,
INTS3, IP6K1, IPO8, IPO9, IQGAP1, IQSEC2, IRF2BP2, IRF4, IST1, ITCH, ITGA6, ITGA7, ITGAV, ITGB1, ITGB8, ITPKB, ITPRIPL2, JADE3, JAGN1, JAM3, JCAD, JPT2, JRK, KANK1, KAT6A,
KBTBD6, KBTBD8, KCNIP4, KCNJ2, KCNMA1, KCTD10, KCTD20, KDELR1, KDELR2, KHK, KIAA0513, KIAA1191, KIAA1958, KIF13A, KIF2A, KIF3A, KIF3B, KIF5C, KITLG, KLF13, KLHDC10, KLHL18, KLHL23, KLHL24, KLHL28,
KLHL3, KLHL31, KLHL42, KMT2E, KPNA3, KPNA4, KPNA6, KRT80, KXD1, L3MBTL3, LAD1, LAPTM4A, LAPTM4B, LARP1, LARP4, LARS1, LARS2, LASP1, LATS2, LBR, LCLAT1, LCP1, LDLR, LDLRAD4, LEPR,
LEPROTL1, LGALS8, LGR4, LHFPL2, LHX8, LIN28B, LIN7C, LITAF, LMBR1, LNPEP, LNPK, LOX, LOXL2, LOXL3, LOXL4, LPCAT1, LPGAT1, LPIN2, LPP, LRATD2, LRIG1, LRP1B, LRP6, LRPAP1, LRRC57,
LRRC58, LRRC59, LRRTM2, LTBP2, LTN1, LUM, LUZP1, LYRM7, LYVE1, MACROD2, MADD, MAF, MAGT1, MAL2, MAN1A1, MAN1A2, MAN2B1, MANEA, MAP2, MAP2K1, MAP2K3, MAP3K1, MAP3K2, MAP3K21, MAP3K4,
MAP3K8, MAP4, MAP4K4, MAP4K5, MAPK14, MAPK1IP1L, MAPK7, MAPKAPK2, MARK2, MAST3, MATN3, MAVS, MAZ, MB21D2, MBD3, MBNL1, MBNL2, MBOAT2, MBP, MCL1, MCM3, MCM5, MCOLN2, MCRIP2, MDFIC,
MDM4, MDN1, MED13, MEGF9, MESD, METAP2, METTL16, MFAP3, MFF, MFN1, MFN2, MGAT4A, MIB1, MICAL3, MICOS10, MICU1, MIER1, MIER3, MITF, MKI67, MKNK2, MLEC, MLF2, MLLT3, MLXIP,
MME, MMRN2, MOB1B, MOCS3, MORC3, MORF4L2, MPP7, MPPED1, MRC2, MRE11, MRPL19, MRPL22, MRPL9, MRTFA, MRTFB, MS4A7, MSL1, MSRB3, MTA2, MTAP, MTARC1, MTCH1, MTDH, MTHFR, MTMR2,
MTMR9, MTPN, MTURN, MTUS1, MUC13, MXD1, MXRA7, MYC, MYCN, MYD88, MYLIP, MYO10, MYO5C, MYO6, MYSM1, MYT1L, NAA60, NACC1, NADK, NADK2, NAMPT, NANP, NAP1L1, NAP1L5, NAPB,
NAV3, NCAM1, NCAM2, NCAPH, NCDN, NCK1, NCK2, NCKAP1, NCKAP1L, NCKAP5, NCKAP5L, NCOA7, NDC1, NDEL1, NDRG1, NDUFAF8, NDUFB11, NECAP1, NEFL, NEIL3, NEK7, NELFB, NEMP1, NET1, NEURL1,
NF2, NFAT5, NFE2L1, NFIB, NFKB1, NHERF2, NIBAN2, NICN1, NKAPD1, NKD1, NME6, NMNAT2, NMT1, NOL9, NOLC1, NOTCH1, NOTCH2, NPHP3, NPNT, NPTN, NR1D2, NR2C1, NR2C2, NR3C1, NR6A1,
NRAS, NRG1, NRP2, NSA2, NSD2, NSD3, NSMF, NT5C2, NTN4, NUB1, NUBP2, NUDT4, NUF2, NUFIP2, NUP153, NUP188, NUP50, NUP93, NUSAP1, OAS3, OCRL, ORC2, ORMDL3, OSBP, OSBPL8,
OSMR, OTUD4, OTULIN, OXSR1, PABIR2, PAFAH1B1, PAFAH1B2, PAG1, PAIP2, PAK1, PALD1, PALLD, PALS1, PAM, PAN3, PANK3, PAQR3, PARD6B, PARP12, PARP2, PATL1, PAX9, PBRM1, PCBD2, PCDH1,
PCDH17, PCDH9, PCK2, PCLAF, PCMTD1, PCYOX1, PDCD10, PDCD4, PDCD6, PDCD7, PDE10A, PDE1C, PDE3A, PDE4D, PDE4DIP, PDGFB, PDGFC, PDK2, PDLIM5, PDPR, PDRG1, PDS5B, PDXK, PEA15, PEF1,
PEG10, PERP, PEX26, PFN2, PGM3, PGRMC2, PHACTR4, PHF13, PHF20, PHF6, PHKB, PHYHIP, PI15, PI4K2B, PIAS2, PICALM, PIK3AP1, PIK3CB, PIK3R2, PIM1, PIP4K2B, PIP5K1A, PIP5K1C, PJA2, PKD2,
PKN2, PKP4, PLAGL2, PLEKHA1, PLK1, PLOD2, PLSCR4, PLXNA3, PNISR, PODXL, POFUT1, POLR2C, POLR2D, POLR2M, POLR3F, POP7, POU2F2, PPAT, PPHLN1, PPIF, PPIG, PPIL1, PPM1A, PPM1D, PPM1H,
PPP1CA, PPP1CB, PPP1CC, PPP1R12A, PPP1R14B, PPP1R16B, PPP1R2, PPP1R8, PPP2CA, PPP2CB, PPP2R1B, PPP2R2A, PPP2R5C, PPP3CA, PPP3R1, PPP4C, PPP4R3A, PPP6C, PPP6R3, PPT1, PPTC7, PRDX6, PREB, PRKACB, PRKAR1A,
PRKAR2A, PRKCA, PRKCB, PRKCE, PRKCI, PRLR, PROSER2, PROX1, PRP4K, PRPSAP1, PRR13, PRRC1, PRRG4, PRTG, PRUNE2, PSAT1, PSD3, PSKH1, PSMD11, PSMG2, PTBP3, PTCD1, PTCD3, PTCH1, PTDSS1,
PTEN, PTGFRN, PTK2B, PTMS, PTOV1, PTP4A1, PTP4A2, PTPN1, PTPN11, PTPN18, PTPN4, PTPN9, PTPRD, PTPRG, PTX3, PYCR3, PYGO2, QKI, QSER1, R3HDM2, R3HDM4, RAB11FIP2, RAB11FIP5, RAB21, RAB22A,
RAB35, RAB3GAP1, RAB5IF, RAB6B, RAB8A, RABGAP1, RABGGTB, RAC1, RAC2, RAD23B, RAD50, RALA, RALGAPA1, RALY, RAP1B, RAP2A, RAP2C, RAPH1, RARA, RARG, RASSF8, RAVER2, RB1, RBBP4, RBBP5,
RBBP9, RBCK1, RBFOX2, RBM12B, RBM14-RBM4, RBM33, RBM39, RBM4, RBMS1, RC3H1, RCAN3, RCN2, RDX, RECK, RELN, RERE, RETSAT, REV1, REV3L, RFWD3, RFX3, RFX5, RGMB, RGS2, RGS3,
RGS4, RHOB, RHOT1, RHOT2, RIC8B, RIGI, RIMOC1, RIT1, RND3, RNF10, RNF103-CHMP3, RNF138, RNF145, RNF152, RNF157, RNF168, RNF169, RNF19A, RNF38, RNF4, RNF41, RNF44, RNF8, RNPEPL1, RO60,
ROBO4, RPF1, RPF2, RPL15, RPL27A, RPL32, RPL35, RPRD1A, RPRD1B, RPS23, RPS6KA3, RPUSD4, RREB1, RRM2B, RSBN1, RTL10, RTL6, RTL8A, RTL8B, RTN4, RTTN, RUFY3, RYBP, SACS, SAFB,
SAMD4A, SAMD9L, SAP18, SAR1A, SARM1, SARS1, SAT1, SBDS, SCAF11, SCAMP1, SCARB1, SCD, SCML1, SCN2A, SCN4B, SCRN1, SEC11A, SEC24A, SEC31A, SEL1L, SEMA6A, SEMA6D, SENP1, SEPTIN11, SEPTIN2,
SEPTIN6, SEPTIN8, SERBP1, SERINC1, SERP1, SERPINE1, SERPING1, SERTAD2, SESN2, SET, SETD3, SETX, SF3A1, SF3A3, SF3B1, SF3B3, SFPQ, SFT2D3, SFXN1, SFXN3, SFXN5, SGMS1, SGO1, SH3BGRL2, SH3BP4,
SH3PXD2A, SHCBP1, SHE, SHOC2, SHTN1, SIK1, SIK2, SIK3, SIN3A, SIX5, SKIL, SLAIN1, SLC16A2, SLC17A5, SLC18B1, SLC22A23, SLC25A24, SLC25A26, SLC25A32, SLC25A36, SLC25A40, SLC26A2, SLC29A1, SLC2A3, SLC2A4,
SLC30A6, SLC35B4, SLC35D4, SLC35G2, SLC38A1, SLC38A12, SLC39A10, SLC39A14, SLC39A9, SLC44A1, SLC48A1, SLC4A4, SLC4A7, SLC5A3, SLC61A1, SLC6A15, SLC6A6, SLC71A2, SLC7A1, SLC7A5, SLC8A1, SLK, SMAD4, SMAP2, SMARCC1,
SMARCD1, SMARCD2, SMCO4, SMG1, SMIM13, SMIM14, SMIM15, SMIM8, SMURF2, SNAI1, SNAI2, SNAP29, SNRNP27, SNRPD2, SNTB2, SNU13, SNX19, SNX27, SNX30, SOBP, SOCS2, SOCS3, SOCS6, SORBS1, SORBS2,
SORL1, SOS2, SOX4, SOX6, SP100, SPARC, SPCS3, SPG21, SPOCK1, SPOCK3, SPOPL, SPRED1, SPRY2, SPSB1, SPTBN1, SPTLC2, SRC, SREBF2, SREK1IP1, SRGAP2, SRSF10, SRSF11, SRSF2, SRSF4, SRSF9,
SS18L1, SSR3, SSRP1, ST6GAL1, ST6GALNAC3, ST8SIA3, STAG2, STC1, STC2, STK17B, STK24, STK33, STK4, STMN1, STRN, STRN3, STRN4, STX1A, STX7, STYX, SUCO, SUGP2, SUMO1, SUPT16H, SUSD6,
SUV39H2, SYN2, SYNJ2BP, SYNRG, SYT1, SYTL5, TAB2, TAB3, TACC1, TAL1, TANC2, TAOK1, TARBP1, TARBP2, TARDBP, TARS3, TBC1D2B, TBCB, TBCEL, TBL1XR1, TBX5, TCF12, TCF3, TCF4, TCF7L2,
TDP2, TENT5A, TENT5C, TES, TET1, TEX2, TF, TFDP1, TFDP2, TFPI, TGFBR1, TGIF2-RAB5IF, TGOLN2, THBS1, THOC2, TIAM1, TICRR, TIGAR, TIMMDC1, TIMP2, TIMP3, TIPARP, TLCD3A, TLE4, TLNRD1,
TM9SF3, TMED10, TMED7, TMEM109, TMEM116, TMEM123, TMEM127, TMEM129, TMEM164, TMEM165, TMEM167A, TMEM168, TMEM170A, TMEM177, TMEM184B, TMEM184C, TMEM245, TMEM248, TMEM255A, TMEM259, TMEM268, TMEM39A, TMEM50A, TMEM59, TMEM97,
TMSB4X, TMT1A, TMX1, TNFRSF10B, TNKS, TNKS2, TNPO1, TNPO2, TNRC6A, TNRC6B, TNS3, TOLLIP, TOMM20, TOMM70, TOR1B, TP53, TP53INP1, TPD52, TPM1, TPM3, TPM4, TRAK1, TRAM1, TRAM2, TRAPPC11,
TRAPPC6B, TRIB1, TRIM2, TRIM24, TRIM33, TRIM35, TRIM37, TRIM44, TRIM5, TRIO, TRIP11, TRMT6, TRPS1, TSC22D1, TSEN15, TSHZ1, TSKU, TSN, TSNAX, TSPAN14, TSPO, TSPYL4, TSTD2, TTC14, TTC19,
TTC5, TTLL7, TTYH3, TUFT1, TXLNA, TXN, TXNDC5, TXNIP, TXNL1, U2AF1, UBA3, UBALD2, UBE2D3, UBE2D4, UBE2J1, UBE2L3, UBE2QL1, UBE2R2, UBE2W, UBE2Z, UBE3A, UBE3C, UBN2, UBP1, UBXN2B,
UBXN7, UFM1, UNC119B, UNC13B, UNC5B, USP13, USP22, USP31, USP46, USP47, USP48, USP54, USP6NL, UST, UVRAG, VAMP3, VANGL1, VAPA, VAPB, VASH1, VASP, VAT1, VCF1, VCL, VCPIP1,
VHL, VKORC1, VKORC1L1, VPS26A, VPS26C, VPS37B, VPS37C, VPS39, VPS54, VTI1B, WDFY1, WDR7, WDR72, WDR83OS, WFS1, WIZ, WNK1, WNT5A, XIAP, XPOT, XRCC5, XYLT2, YAP1, YES1, YME1L1,
YOD1, YPEL1, YTHDF3, YWHAG, YWHAQ, YWHAZ, ZBTB11, ZBTB33, ZBTB34, ZBTB38, ZBTB5, ZC3H4, ZC3HAV1L, ZCCHC14, ZCCHC24, ZDHHC17, ZDHHC18, ZEB2, ZFAND3, ZFHX3, ZFHX4, ZFP36L2, ZFR, ZFYVE16, ZHX3,
ZKSCAN1, ZMAT3, ZMIZ1, ZMYM2, ZNF148, ZNF185, ZNF197, ZNF207, ZNF227, ZNF24, ZNF275, ZNF281, ZNF292, ZNF318, ZNF33A, ZNF362, ZNF397, ZNF445, ZNF460, ZNF501, ZNF512B, ZNF562, ZNF586, ZNF587, ZNF605,
ZNF660, ZNF697, ZNF70, ZNF711, ZNF721, ZNF738, ZNF74, ZNF770, ZNF805, ZNF91, ZRANB1, ZSCAN25, ZWILCH
